ZNF300 (zinc finger protein 300)
Homo sapiens, ChEA3 tissue library, heart

Content: genes co-expressed with the factor in samples of this tissue

Co-expressed genes (300):
CCDC14, UBTD2, TMPO, ZNF84, USP1, TIA1, CTNNB1, FIGNL1, SF3B1, MIS18BP1, XPO1, RTKN2, SMARCAD1, MIB1, NUDT21, ETNK1, ARL5B, HECTD2, ZNF594, TCF12, GEN1, ZNF627, ZNF184, LRP6, DHX9,
ASPM, PANK3, OPCML, TOP2B, MATR3, SEMA3D, CENPK, ZNF146, FAM111B, N4BP2, FAT1, FANCL, CMTR2, RAD54B, ETAA1, FREM1, ELMOD2, PURG, HNRNPR, IFT88, TP53BP1, ROBO2, TOP2A, SIKE1, CENPE,
HNRNPH1, UNC5C, CNOT6, APAF1, CPSF6, ZNF443, CDK14, KIF14, CEP162, TTK, ZFP62, EML4, SPIN1, AASDH, MAPK8, MMP16, ZBTB5, WDR35, DCHS2, ZNF33B, ARMCX5, ZNF749, WDR19, VPS54, PLK4,
KIAA1586, TMSB15B, ZNF678, PALS1, TMSB15A, ZFP37, THAP12, CCDC88A, ZSCAN12, DEK, DEPDC1, U2SURP, ZNF551, HS2ST1, CDC7, ANKRD50, TOPBP1, CEP57, PRPF39, STAG1, ZNF214, ZNF180, ZIK1, ZW10, CDK1,
XRCC5, ZNF334, ZNF616, SMAD5, CCDC138, CCDC15, VHL, PRLR, C4orf46, CDC23, ACTL6A, MEX3C, FRAS1, DESI2, PIBF1, SETDB1, ITGB3BP, TPR, SEPTIN10, RFX3, ESCO2, IL17RD, EXTL2, SRSF6, LDAH,
NUP35, KCTD3, DHX40, ZNF644, RIMKLB, IREB2, RPGRIP1L, CNTLN, SPAG17, SAXO6, ZBTB33, FUBP1, CEP290, TRPM3, ATF2, CCNT2, TTC3, CNTRL, CGGBP1, NUP58, PPP4R1, LRRC40, MBTD1, SLC26A7, CDK6,
DOCK7, ZMYM1, ANLN, TMTC2, DYNC2H1, DDX50, APPBP2, ZNF107, KIF20B, CTD-2561J22.2, RYK, ERBB4, RBBP9, SS18, PCNA, RBM12, RALGPS2, NHLRC3, RBBP4, ZNF354C, HLTF, ZNF286A, DCLRE1A, PYGO1, KIAA0753,
AGPS, PMS1, BORA, MED23, WDR48, DHX15, TAF1B, RAD51B, CKAP5, THOC1, WDR76, SFPQ, ZNF138, WDCP, LRFN5, CAND1, SUV39H2, RLF, NCAPG2, TAF2, BCLAF1, GPSM2, LRRIQ1, UGT8, NOTCH2,
BRIP1, PEG3, HMGN1, CENPF, NEDD1, WDR5B, ZGRF1, SMC4, ZNF681, DMTF1, KLHL9, PDS5B, PPP4R3A, PBK, NUP205, CSRNP3, ATF7IP, ZNF740, ZNF207, ZNF492, ZBTB34, ZC2HC1A, FBXL2, RPS24, LPIN2,
ZNF836, DDX17, HNRNPK, ARHGAP11A, ZNF823, CCDC191, GPRASP3, TBC1D32, KNSTRN, POGLUT3, RNF138, TMEM72, NXT2, POLR2B, CDK19, GMFB, TMTC3, GSTCD, MAN1A2, PRTFDC1, FANCI, NCBP1, MAP3K7, ADGRL2, DACH1,
PDIK1L, PPWD1, ZUP1, RBBP8, NDC1, ZNF776, SPICE1, WDR11, SUPT20H, FANCB, ZNF606, SPTLC2, DSN1, IPO9, FLRT2, ECT2, CENPI, NUF2, MIER3, MTMR7, MATCAP2, MSH2, PTBP2, CDKL2, ZNF12,
SKIL, UHRF2, TXNDC16, UBA6, RPL17P19, NSD3, RAD18, ZNF45, AC026348.1, GPATCH2, CFAP43, MSH6, SMC6, SLC18B1, ZNF254, CRNKL1, ARL6IP1, ZNF518B, SCAF11, POGLUT2, YEATS2, ZMYM4, CEP55, CLHC1, ZNF329
